Organism: Homo sapiens
Source: CellMarker 2.0
Tissue: Undefined
Condition: Lung Adenocarcinoma

Marker genes (1):
- ALDH1A1 (aldehyde dehydrogenase 1 family member A1): reported as ALDH1; experiment (PMID 25940289)

Cell type: Cancer cell, Undefined, Lung Adenocarcinoma
Cell Ontology: CL:0001064
Papers: [Increased expression of acetaldehyde dehydrogenase in cisplatin-resistant human lung adenocarcinoma A549/DDP cells]. Xi bao yu fen zi mian yi xue za zhi = Chinese journal of cellular and molecular 2015 (PMID 25940289)
